ADENOCARCINOMA CELL
Homo sapiens, Enrichr library TISSUES Curated 2025

Set type: genes or proteins expressed in a tissue or cell type
Resource: https://tissues.jensenlab.org/Search

Genes (738):
SUMO1 ABCB6 NPAS1 RHOA TAOK2 B3GALT1 ZNF608 PSD3 DGCR8 HLF OXA1L TBC1D8B ZRSR2 CLDN7 LIMS1 UBE3B MPHOSPH10 FERMT1 NIN SORBS2 MYO10 CALML5 NCOA1 ACSS3 MB21D2
KIF18A NDUFAF7 HDHD5 NOB1 ANXA7 NOTUM KCNJ6 MAP4K5 ZFHX3 FTH1 KPNA2 CHD7 MOK NOL9 KPNA7 WRAP73 SMARCC1 FN1 SMIM7 ZNF519 BTN3A3 LMBR1 UTP25 PTPRN RBBP6
SLC3A2 TBX3 VIM KLHDC2 SLC38A5 LSM4 SRSF11 ANAPC5 IGF2BP2 CHRFAM7A ASDURF PPP2R5C SRXN1 NRF1 ZNF135 SEC11A RABEP2 KLHL12 ABI1 IGBP1 DNM1L YTHDF2 PSMD6 NEDD9 ABHD2
ZNF136 ARPIN-AP3S2 ATIC AARS1 RPP30 ZFR ANKRD50 RUVBL1 STK24 RPS27 HEATR3 ABLIM3 SIRT5 HAX1 CEP85L DTD1 ING3 TMEM184A ZNF211 TPM3 CCT3 MESD AMDHD1 ZNF132 TSR1
ENGASE ITPA UMPS METTL17 SPECC1L DPP8 CLIC5 SULT1A1 RNF19A GTF2I GPR35 SUPT16H FBLIM1 CADPS2 TRAF4 ISYNA1 TFDP3 ABHD6 RPL3 MMP13 RIC3 RLIM ZNF134 NIBAN1 PPP2R5A
EPHB2 HEATR6 MAP4 CEP290 POTEF ADGRE5 PLXNB1 S100A11 RNF43 LGALS9 TFF1 GYG2 SAFB CDK5RAP3 ERH EGLN2 TTC39A PSMD5 PCSK6 TPTE RMND1 OGDH LYSMD3 ROCK1 ZBTB14
RPGRIP1L PTK6 RRM2 KRIT1 EREG ZNF142 PCSK2 SLC48A1 KDM5B TRIM24 ABCB5 NEK1 TFAP2C TRPC4AP TXNRD1 LIMK2 OTUD4 MAPK14 RBM5 RPS8 MFSD2A IMMT CARS2 AXIN1 ZNF141
CACTIN ZNF202 COPRS TRIP10 DNAJA3 ENAH ABCG2 STC2 ETV5 DGAT2 STX4 CRTC3 ASPM RMND5B USP48 RPS3 NDUFA13 DUSP2 YWHAG GABRA5 CAMK2D TERF2 KRT81 TASP1 MFGE8
USP47 HSPA5 PIGT CDC37L1 WDR77 CMAS INSIG1 NDUFV3 RBPJ EIF2B3 CAPZA2 SLC38A2 TNKS2 ABCA5 NCOR2 ZNHIT6 IL13RA2 ESYT1 IKZF5 KLHL21 SMAD1 MUC1 CALCR ZFYVE26 TFAP2B
AZIN2 CPNE2 TP73 WWP1 SMOX NPIPB3 GNL2 TPR RPS19 PRMT5 RAP1B G2E3 BOD1L1 YWHAQ SCAP ASMTL LGALS4 NUBPL EMC10 OSER1 GNAL ZNF396 KRT80 EIF3E LIMA1
MYO5C ABCE1 PYGB JTB LMAN1 RSPH10B MKS1 TPT1 CRISPLD1 EIF2D GEMIN2 ALAS1 CASZ1 LMNA ZBTB35 MMP17 GAPDH HAUS3 HDLBP MAPK3 HIF1AN SF3A3 PXYLP1 SRGAP2C PGAM4
ZSCAN21 POLD1 NRP1 LMO4 ZBTB17 ZDHHC7 PTPMT1 CRYAB RXRB CCT8 EIF3A KANSL1 SUGT1 ERBB2 LONRF1 B4GALT5 KCNA5 PARD3 GLP1R GCC2 LARP1 ZKSCAN1 WDR82 CYFIP1 MIOS
GALNT2 GREB1 SLC2A5 SINHCAF MAPK8IP1 SYNE4 NRG1 NOXA1 SLC19A1 SPINDOC HDGF ZNF574 SMAD2 LASP1 PLAAT2 WWOX KRT16 IFT46 WDCP PCGF5 PLAAT3 LCK NONO PAX4 ZNF322
DAXX SLC25A3 UBE3A MAPK7 SARNP CD164 CTNNA1 NOC3L HNRNPK CAV2 SLC11A2 TPM2 CCAR1 PPIP5K1 LURAP1L TCF7L2 RNF31 RETSAT CDC20 HMMR TGM2 MAPK8IP2 DENND4C ACOD1 TMEM135
CORO7-PAM16 MAP3K8 HAUS4 CPSF3 MRPL49 ACACA CCT7 NUPR1 TESK1 PIEZO2 PRPSAP1 GLS2 ATP9A EIF2S3 BPHL DNAJC11 UAP1 ODR4 PDCD11 ESR1 NHSL3 CSTF3 MTMR10 DHX33 DCAF12
TRMT10C PARS2 MUC21 SLC23A1 QARS1 ECD BRAF RPS6 LRRC59 PON3 RPL7 INTS3 MARS1 ZNF664 MUCL1 EIF3M SLC38A4 GEMIN8 CEP85 RARB CTNNB1 LDHA RRM1 UBE2S CWC22
RNASE7 KRABD4 SYBU INF2 HEATR5A BFAR TNFRSF14 SRPRB PRPS2 TMEM63B ETNK2 PTOV1 FAM120C EBAG9 YIPF2 SLC9A7 TIMP3 DEPDC1 RABEP1 PSMC5 PEPD HSD17B13 DNAJA2 TMEM238 RPS29
ESRP2 PCIF1 CEACAM1 TXN2 DUS2 STIP1 SOD2 PRLR ELMOD3 RBCK1 RNF128 ECI2 PFKFB3 LYSMD4 BCAR1 HSPD1 PI15 KLHL18 IQCB1 RPS12 CACYBP GABPB1 MED15 PSMC4 PTPN14
ARL5B RHBDL2 GBA1 KARS1 MED6 FOCAD FOXH1 EIF6 TMEM176A SIKE1 STK4 SART3 RHEB UBR4 SRP14 CHP2 TPI1 RER1 NR5A2 ATF5 PGR SERPINB3 NCOA4 CANT1 NIP7
DIP2A WBP1L SP100 PSMC1 CDK1 CTSO MTHFD1L MRPL50 HERC6 CTSB GPSM1 MAGEC2 BIRC5 SLBP ICE2 HMGA2 FBXO45 TUFT1 HBP1 GOLGA2 SFXN4 THEMIS2 LGALS1 TPD52L1 UBA3
DGKD RPS15A MTDH CAMLG ATP13A1 CD44 USH1C MAGED2 UTP6 CWC25 USP7 PHF20 PYROXD1 RPAP1 SNRPD2 EHD4 KYNU DDOST PMPCA MATR3 ZG16 ZMYND8 PSMB5 DEAF1 CA12
PHF11 SLC22A9 TYMS AHNAK2 ZNF324B ADI1 NENF NOTCH2 TUBB3 GALNT6 TUBG1 PIAS3 PLK4 RBM48 CUEDC1 RYR3 PDIA3 REV1 IKBKG COASY NR1I2 RHNO1 BLTP2 RIOK2 ANXA2
PTBP1 TMTC4 SESN2 PMCH STK11 RAN DCAF11 CDH17 SEMA6B IGHMBP2 ZNF621 LZTFL1 TPX2 VARS1 ACSL5 SLA2 NANOS2 HCFC1 NDUFB9 ACBD4 GCC1 ADAM9 POU5F1B NUB1 CASC3
ZNF155 LRRC47 PTP4A2 PEX19 ST13 CENPF MT1HL1 KRT7 TPM1 CHAF1A AK8 PPP2R3C MRPL13 CAMK2B CTC1 FBXO9 EXOSC2 RPS20 DDX56 ERMP1 HNRNPC IFI27L2 COA4 RNF8 ARMC10
ADAM15 PTPN13 INO80D PIH1D1 PACSIN3 SUCLA2 STEAP3 KLF11 MED29 PA2G4 MEAK7 FNBP1L SLC12A8 ALKBH5 ANGEL1 FBXO11 LMF1 TFAM ARHGAP35 NR4A1 ZBED8L GZF1 ADHFE1 NUGGC HSPB1
URGCP PRSS50 RNGTT URI1 NSUN5 DTL MAP1LC3B MDM4 GAL3ST1 PSMD3 APOF ZC4H2 ZW10 BCR HDAC10 NCF2 DHRS2 SNCG MSL3 EPAS1 HMGB1 RC3H2 RAB13 ZNF397 ING1
TESC SLC66A1 SETD5 MAD2L1 CARD16 ACTBL2 LZTR1 PPP1R8 CLTC RPL28 FASTKD4 DDR1 FKBP4 AVPR2 TTC29 HSP90AA1 SCARB2 FIBP HIF1A TMEM161A PHF19 WNK1 STARD3 ZC3H14 SPNS1
RPLP2 COL28A1 PPA2 FGF13 VHL OGT VPS54 RTCB MVK SCAF11 B3GALT5 UBE2V1 SLTM H2BC17 CCDC134 GID8 ZNF138 TMEM259 PGK1 PPP1R18 TMEM139 ZSCAN32 ZNF154 ZNF143 ZNF407
CCN4 TEX10 ERBB4 SRSF1 SH2B1 GGT1 GTF3C3 CES2 AP5M1 ANXA13 HAVCR2 SLC46A3 P3H4 YKT6 RPL9 TP53I3 USP15 TPD52 HDDC2 CTAG2 ZNF140 RPS16 CA9 PTP4A1 BLID
SLC25A29 ZNF133 SIGMAR1 CD274 CCNT1 CCDC40 RBM15 ARHGEF28 TUBB MICALL1 DEPDC1B ZNF513 TP53BP2
